# PMC5741702 F2

Organism: Homo sapiens
Source: Enrichr library PFOCR Pathways 2023
Set type: genes read from a pathway figure of a published paper
Resource: https://pfocr.wikipathways.org/

Genes (11):
GANAB, GLA, MTOR, PC, PCX, PKD1, PKD2, PKHD1, PRKCSH, SEC63, SIRT1

Study: PMC5741702
